# Branchioskeletogenital syndrome

Organism: Homo sapiens
Source: Orphanet rare diseases and associated genes

Branchioskeletogenital syndrome is a rare multiple congenital anomalies/dysmorphic syndrome characterized by moderate intellectual disability, distinctive craniofacial features (including brachycephaly, facial asymmetry, marked hypertelorism, blepharochalasis, proptosis, a broad nose with concave nasal ridge and bulbous nasal tip, midface hypoplasia, bifid uvula or partial cleft palate, and prognathism), progressive dental anomalies (dentigerous cysts, radicular dentin dysplasia and early tooth loss), vertebral fusions (particularly of C2-C3), and hypospadias. Hearing loss is an additional observed feature.

Associated genes (1):
- CDH11 (cadherin 11): disease-causing germline mutation(s) (loss of function), PMID:28988429 PMID:29271567

Identifier: ORPHA:1299
Parent terms: is a Multiple congenital anomalies/dysmorphic syndrome-intellectual disability; is a Syndromic urogenital tract malformation; is a Genetic multiple congenital anomalies/dysmorphic syndrome-intellectual disability
